short-chain fatty acid transmembrane transport (GO:0015913)
Homo sapiens, miEAA, GO Annotations indirect mature

microRNAs (11):
hsa-miR-145-5p, hsa-miR-335-3p, hsa-miR-3925-3p, hsa-miR-4277, hsa-miR-5195-3p, hsa-miR-5584-3p, hsa-miR-6778-3p, hsa-miR-6791-3p, hsa-miR-6829-3p, hsa-miR-6836-3p, hsa-miR-6882-3p
